Organism: Danio rerio
Source: Gene Ontology annotations
Aspect: cellular component
Evidence codes: EXP inferred from experiment; IBA biological aspect of ancestor; IEA electronic annotation; ISS sequence or structural similarity

Genes annotated directly (10):
- baiap3 (BAI1 associated protein 3): is active in, IBA
- ehd2a (EH domain containing 2a): is active in, IBA
- ehd3 (EH domain containing 3): is active in, IBA
- lamp5 (lysosome associated membrane protein 5): located in, ISS
- pllp (plasmolipin): located in, EXP PMID:25706235; IEA
- rab11fip3 (RAB11 family interacting protein 3 (class II)): is active in, IBA | located in, ISS; IEA
- rab11fip4a (RAB11 family interacting protein 4 (class II) a): is active in, IBA | located in, ISS; IEA
- rab11fip4b (RAB11 family interacting protein 4 (class II) b): is active in, IBA | located in, ISS; IEA
- scamp5a (secretory carrier membrane protein 5a): is active in, IBA | located in, IEA
- scamp5b (secretory carrier membrane protein 5b): is active in, IBA | located in, IEA

Genes annotated directly: located in, IEA (23):
- abcb11b (ATP binding cassette subfamily B member 11b)
- abcc4 (ATP binding cassette subfamily C member 4 (PEL blood group))
- atp11b (ATPase phospholipid transporting 11B)
- atp13a3 (ATPase 13A3)
- inpp4aa (inositol polyphosphate-4-phosphatase type I Aa)
- inpp4ab (inositol polyphosphate-4-phosphatase type I Ab)
- micall2b (mical-like 2b)
- pacsin2 (protein kinase C and casein kinase substrate in neurons 2)
- rab11a (RAB11a, member RAS oncogene family)
- rab11fip2 (RAB11 family interacting protein 2 (class I))
- rab44 (RAB44, member RAS oncogene family)
- rap2aa (RAP2A, member of RAS oncogene family a)
- rap2ab (RAP2A, member of RAS oncogene family b)
- slc31a1 (solute carrier family 31 member 1)
- slc39a4 (solute carrier family 39 member 4)
- slc9a6a (solute carrier family 9 member A6a)
- slc9a7 (solute carrier family 9 member 7)
- sorcs2 (sortilin-related VPS10 domain containing receptor 2)
- sorl1 (sortilin-related receptor, L(DLR class) A repeats containing)
- stx12 (syntaxin 12)
- stx12l (syntaxin 12, like)
- tpcn1 (two pore segment channel 1)
- zfyve27 (zinc finger, FYVE domain containing 27)

Genes annotated directly: located in, ISS; IEA (5):
cftr, rab4a, rab13, abhd17c, washc1

GO term: recycling endosome membrane
The lipid bilayer surrounding a recycling endosome.
Identifier: GO:0055038
Parent terms: is a endosome membrane; part of recycling endosome
